# 5,8,11,14-Eicosatetraynoic Acid

Organism: Homo sapiens
Source: Harmonizome dataset CTD Gene-Chemical Interactions
Set type: chemical
Association: gene-chemical associations by manual literature curation
Measurement: association by literature curation

Genes (9):
- AGT (angiotensinogen)
- EGFR (epidermal growth factor receptor)
- IL10 (interleukin 10)
- IL12B (interleukin 12B)
- LHB (luteinizing hormone subunit beta)
- PPARA (peroxisome proliferator activated receptor alpha)
- PTGS2 (prostaglandin-endoperoxide synthase 2)
- TRPA1 (transient receptor potential cation channel subfamily A member 1)
- TSHB (thyroid stimulating hormone subunit beta)

Link: http://ctdbase.org/detail.go?type=chem&acc=D015117
